Organism: Mus musculus
Source: Alliance of Genome Resources disease annotations
Evidence codes: IEA electronic annotation

Associated genes (2):
- C1s1 (complement component 1, s subcomponent 1): implicated via orthology, IEA based on C1S (Hsa)
- C1s2 (complement component 1, s subcomponent 2): implicated via orthology, IEA based on C1S (Hsa)

Disease: Ehlers-Danlos syndrome periodontal type 2
An Ehlers-Danlos syndrome that has material basis in heterozygous mutation in the C1S gene on chromosome 12p13.
Identifier: DOID:0080987
Synonyms: EDSPD2
Parent terms: is a autosomal dominant disease; is a Ehlers-Danlos syndrome; is a periodontitis
